altered melanocortin system pathway
Mus musculus, Rat Genome Database Pathway Ontology annotations

A melanocortin dependent system pathway that deviates from what its normal course should be. Mutations in the prohormone gene PMOC and the modifying enzyme PC1 are linked to obesity. Mutations in MC2R receptor and its accessory protein MRAP have been associated with type 1 and 2 familial glucocorticoid deficiency, respectively.

Identifier: PW:0000366
Parent terms: is a altered energy homeostasis pathway; is a melanocortin system pathway; is a altered peptide and protein hormone signaling pathway
Evidence codes: ISO sequence orthology; TAS traceable author statement

Genes annotated directly (5):
- Agrp (agouti related neuropeptide): ISO PMID:15189116
- Mc4r (melanocortin 4 receptor): ISO PMID:15189116
- Pcsk1 (proprotein convertase subtilisin/kexin type 1): ISO PMID:11874690; ISO PMID:15189116
- Pomc (pro-opiomelanocortin-alpha): ISO PMID:11874690; ISO PMID:15189116
- Sdc1 (syndecan 1): TAS PMID:15189116
